dry eye syndrome
Mus musculus, Alliance of Genome Resources disease annotations

A lacrimal apparatus disease that is characterized by persistent irritation or burning of the coreneal surface.

Identifier: DOID:10140
Synonyms: dry eye disease; dry eye syndromes; tear film insufficiency
Parent terms: is a lacrimal apparatus disease
Child terms with annotated genes: Sjogren's syndrome (61); keratoconjunctivitis sicca (4)
Evidence codes: IEA electronic annotation; TAS traceable author statement

Associated genes (20):
- Muc16 (mucin 16): marker via orthology, IEA based on MUC16 (Hsa)
- Sod1 (superoxide dismutase 1, soluble): implicated, TAS (Sod1<tm1Leb>) PMID:25036096
- Muc1 (mucin 1, transmembrane): marker via orthology, IEA based on MUC1 (Hsa)
- Ccr5 (C-C motif chemokine receptor 5): marker via orthology, IEA based on CCR5 (Hsa)
- Calm5 (calmodulin 5): marker via orthology, IEA based on CALML5 (Hsa)
- Awat2 (acyl-CoA wax alcohol acyltransferase 2): implicated, TAS (Awat2<tm1.2Golc>) PMID:32851726
- Tlr2 (toll-like receptor 2): marker via orthology, IEA based on TLR2 (Hsa)
- Il6 (interleukin 6): implicated via orthology, IEA based on IL6 (Hsa)
- Ccl4 (C-C motif chemokine ligand 4): marker via orthology, IEA based on CCL4 (Hsa)
- Calm4 (calmodulin 4): marker via orthology, IEA based on CALML5 (Hsa)
- Pltp (phospholipid transfer protein): implicated, TAS (Pltp<tm1Jia>) PMID:21514421
- Anxa1 (annexin A1): marker via orthology, IEA based on ANXA1 (Hsa)
- Il1rn (interleukin 1 receptor antagonist): marker via orthology, IEA based on IL1RN (Hsa)
- Il10 (interleukin 10): marker via orthology, IEA based on IL10 (Hsa)
- Muc5ac (mucin 5, subtypes A and C, tracheobronchial/gastric): implicated via orthology, IEA based on MUC5AC (Hsa), Muc5ac (Rno) | implicated, TAS (Muc5ac<tm1.1Evns>) PMID:23272068 | marker via orthology, IEA based on MUC5AC (Hsa)
- Il1b (interleukin 1 beta): implicated via orthology, IEA based on IL1B (Hsa)
- C3 (complement component 3): marker via orthology, IEA based on C3 (Hsa)
- Aqp5 (aquaporin 5): implicated, TAS (Aqp5<em1Cya>) PMID:33013441
- Tlr4 (toll-like receptor 4): marker via orthology, IEA based on TLR4 (Hsa)
- Far2 (fatty acyl CoA reductase 2): implicated, TAS (Far2<em1Akih>) PMID:35238077

Further genes annotated to more specific terms (56):
- Aire (autoimmune regulator)
- Apoe (apolipoprotein E)
- Bdnf (brain derived neurotrophic factor)
- Bst2 (bone marrow stromal cell antigen 2)
- Ca1 (carbonic anhydrase 1)
- Ca2 (carbonic anhydrase 2)
- Cast (calpastatin)
- Ccl21a (C-C motif chemokine ligand 21 (serine))
- Ccr7 (C-C motif chemokine receptor 7)
- Cd40lg (CD40 ligand)
- Crp (C-reactive protein, pentraxin-related)
- Ctla4 (cytotoxic T-lymphocyte-associated protein 4)
- Cyp19a1 (cytochrome P450, family 19, subfamily a, polypeptide 1)
- Cyp1a1 (cytochrome P450, family 1, subfamily a, polypeptide 1)
- E2f1 (E2F transcription factor 1)
- Fas (Fas cell surface death receptor)
- Gdnf (glial cell line derived neurotrophic factor)
- H2-Aa (histocompatibility 2, class II antigen A, alpha)
- H2-Ab1 (histocompatibility 2, class II antigen A, beta 1)
- H2-Eb1 (histocompatibility 2, class II antigen E beta)
- H2-Eb2 (histocompatibility 2, class II antigen E beta2)
- Hmox1 (heme oxygenase 1)
- Hnrnph1 (heterogeneous nuclear ribonucleoprotein H1)
- Icam1 (intercellular adhesion molecule 1)
- Id3 (inhibitor of DNA binding 3)
- Ifng (interferon gamma)
- Il13 (interleukin 13)
- Il18 (interleukin 18)
- Il2 (interleukin 2)
- Il23r (interleukin 23 receptor)
- Il2ra (interleukin 2 receptor, alpha chain)
- Il4 (interleukin 4)
- Lta (lymphotoxin A)
- Maml1 (mastermind like transcriptional coactivator 1)
- Map3k14 (mitogen-activated protein kinase kinase kinase 14)
- Mmp3 (matrix metallopeptidase 3)
- Mmp9 (matrix metallopeptidase 9)
- Muc19 (mucin 19)
- Nefl (neurofilament, light polypeptide)
- Nfkbia (nuclear factor of kappa light polypeptide gene enhancer in B cells inhibitor, alpha)
- Pon1 (paraoxonase 1)
- Ptpn22 (protein tyrosine phosphatase, non-receptor type 22 (lymphoid))
- Reg1 (regenerating islet-derived 1)
- Reg2 (regenerating islet-derived 2)
- Rorc (RAR-related orphan receptor gamma)
- Satb1 (special AT-rich sequence binding protein 1)
- Selp (selectin, platelet)
- St14 (suppression of tumorigenicity 14 (colon carcinoma))
- Stat4 (signal transducer and activator of transcription 4)
- Tgfb1 (transforming growth factor, beta 1)
- Thbs1 (thrombospondin 1)
- Tnf (tumor necrosis factor)
- Tnfsf13b (tumor necrosis factor (ligand) superfamily, member 13b)
- Traf3ip2 (TRAF3 interacting protein 2)
- Txlna (taxilin alpha)
- Vim (vimentin)
